# L-ascorbic acid biosynthetic process

Organism: Arabidopsis thaliana
Source: Gene Ontology annotations
Aspect: biological process
Evidence codes: IBA biological aspect of ancestor; IDA direct assay; IEA electronic annotation; IMP mutant phenotype; TAS traceable author statement

The chemical reactions and pathways resulting in the formation of L-ascorbic acid; L-ascorbic acid ionizes to give L-ascorbate, (2R)-2-[(1S)-1,2-dihydroxyethyl]-4-hydroxy-5-oxo-2,5-dihydrofuran-3-olate, which is required as a cofactor in the oxidation of prolyl residues to hydroxyprolyl, and other reactions.

Genes annotated directly (13):
- AT4G33670 (NAD(P)-linked oxidoreductase superfamily protein): acts upstream of or within, IMP PMID:12047629 | involved in, IBA
- CYT1 (Glucose-1-phosphate adenylyltransferase family protein): acts upstream of or within, IMP PMID:10097187
- DIN9 (Mannose-6-phosphate isomerase, type I): acts upstream of or within, IMP PMID:18755683
- GLDH (L-galactono-1,4-lactone dehydrogenase): acts upstream of or within, IDA PMID:19369590; TAS PMID:9374475 | involved in, IBA; IEA
- GME (GDP-D-mannose 3',5'-epimerase): acts upstream of or within, TAS PMID:12954627
- GulLO2 (D-arabinono-1,4-lactone oxidase family protein): acts upstream of or within, IMP PMID:20622436 | involved in, IEA
- GulLO3 (D-arabinono-1,4-lactone oxidase family protein): acts upstream of or within, IMP PMID:20622436 | involved in, IEA
- GulLO5 (D-arabinono-1,4-lactone oxidase family protein): acts upstream of or within, IMP PMID:20622436 | involved in, IEA
- MIOX4 (myo-inositol oxygenase 4): acts upstream of or within, IMP PMID:14976233
- PMM (phosphomannomutase): acts upstream of or within, IMP PMID:17217471
- VTC2 (GDP-L-galactose phosphorylase 1): acts upstream of or within, IMP PMID:11891252
- VTC4 (Inositol monophosphatase family protein): acts upstream of or within, IMP PMID:16595667
- VTC5 (GDP-L-galactose phosphorylase VITAMIN C DEFECTIVE 5 (VTC5)): acts upstream of or within, IMP PMID:17877701

Genes annotated directly: involved in, IEA (4):
GulLO1, GulLO4, GulLO6, GulLO7

Shown not to apply (1):
- GER1: involved in, IMP PMID:10758496

Identifier: GO:0019853
Synonyms: ascorbate biosynthesis; ascorbate biosynthetic process; L-ascorbic acid anabolism; L-ascorbic acid biosynthesis; L-ascorbic acid formation; L-ascorbic acid synthesis
Parent terms: is a L-ascorbic acid metabolic process; is a water-soluble vitamin biosynthetic process; is a monosaccharide biosynthetic process; is a carboxylic acid biosynthetic process; is a lactone biosynthetic process
